Organism: Homo sapiens
Source: miEAA, NPInter mature

microRNAs (34):
hsa-miR-103a-2-5p hsa-miR-1255a hsa-miR-135a-5p hsa-miR-135b-3p hsa-miR-136-3p hsa-miR-146a-3p hsa-miR-146b-5p hsa-miR-15b-5p hsa-miR-16-1-3p hsa-miR-18a-3p hsa-miR-18b-5p hsa-miR-195-3p hsa-miR-200a-5p hsa-miR-216b-5p hsa-miR-3150a-3p hsa-miR-3197 hsa-miR-324-3p hsa-miR-330-3p hsa-miR-370-3p hsa-miR-424-5p hsa-miR-4253 hsa-miR-452-3p hsa-miR-4735-5p hsa-miR-490-3p hsa-miR-497-3p
hsa-miR-503-3p hsa-miR-548c-3p hsa-miR-635 hsa-miR-637 hsa-miR-650 hsa-miR-665 hsa-miR-6884-5p hsa-miR-7153-5p hsa-miR-744-3p

microRNA set: BTBD2
